Organism: Homo sapiens
Source: DIANA-TarBase v9

Targets supported by CLASH (2):
EIF3B AZIN2

Targets supported by Chimeric fragments (2):
MSMO1, SLC30A1

Targets supported by Chimeric fragments, HITS-CLIP (1):
MTPN

Targets supported by Chimeric fragments, HITS-CLIP, PAR-CLIP (2):
- ADNP (activity dependent neuroprotector homeobox)
- RBM18 (RNA binding motif protein 18)

Targets supported by Chimeric fragments, PAR-CLIP (2):
HDGF, MTHFD2

Targets supported by Chimeric fragments, qCLASH (2):
TASOR2 ZNF367

Targets supported by HITS-CLIP (1202):
RELA, PELI1, PLRG1, UTP18, ENSG00000272897, SLC6A17, HDAC1, SOX12, BSN, GUF1, CDK5R1, MAP4K4, TPR, MKLN1, GTF2A1, ABHD2, MAPK8, EI24, PTP4A2, SLITRK4, LONP2, CHD7, CCND2, SERPINC1, WASF3,
CEP250, ACBD3, HEATR1, PTPN12, SCP2, ANGEL2, HTT, AFTPH, SRSF1, TMEM131L, ELAVL4, NR3C1, HNRNPH3, SNRPB2, KCNQ3, ADGRB3, BCDIN3D, FNDC1, TMEM14C, NFXL1, LRCH3, EFEMP1, FILIP1, FMNL2, CLIC4,
RBFOX3, SLC2A12, LEO1, KANK1, PTPN3, NAP1L1, DOCK1, LIPT1, TBC1D23, SFT2D2, SAMD8, PPP1R26, SULF2, ZCRB1, LMTK2, RSBN1L, GPR34, LMNB1, EIF3C, CDC14A, ARK2N, MCTP1, LOX, ZZZ3, CHD6,
HOOK3, SPAG9, MRPL35, ZXDB, SLAIN2, TASOR, DLX2, ATP6V1G1, RAPGEF6, ENSG00000197991, ATP7A, PRKAA2, B4GALNT1, BSDC1, SEMA4F, PROSER1, DOP1A, RSL1D1, MAGED2, NOL4L, PIAS1, LMAN1, SHOC2, STRBP, XRCC5,
EMSY, ZNF652, ANKLE2, SFXN2, ENSG00000288894, ENSG00000213204, PCF11, TTN, ATXN10, HELLS, PCDHA5, MED12, NMNAT2, CDCA7, APPL2, CACNA1C, MTR, EIF4EBP2, RAB3GAP2, LATS1, FBL, PTGIS, TCAF2, HDAC9, PCDHA4,
OLFM1, SC5D, UNC79, LRP1B, SCG2, ADAMTS15, DSN1, SGIP1, ADSL, DDAH1, CASQ2, NPRL3, SLC16A7, ZNF383, SIPA1L2, ENSG00000258830, ENSG00000255330, SPCS2, RASAL2, ARL8B, TDRD1, GBE1, ATAD1, VPS41, DDX41,
RFX1, ASCC3, SLC9A6, EVI5, ENSG00000273217, VANGL1, PHLPP1, FBXO28, ANKRD44, GALK2, MICU2, UBE2G1, COG5, TUBGCP4, FGF13, ITPRIPL2, RIC1, BMI1, KIF1A, AFAP1, ENSG00000285982, RIMOC1, MINDY3, BBS4, SHH,
PFKFB2, PPFIA2, RNF2, PNISR, GPD2, GPD1L, EP300, FAM120C, BMP2K, GOLGA5, CPPED1, CNOT9, MARCHF6, DHTKD1, MORC3, HAT1, SMG6, STAG1, PRKRA, GABRA4, OCIAD2, SATB1, GRM5, NUP155, POLR3B,
DOCK9, ENSG00000285238, TCF4, ERGIC2, TRMT10A, CHD8, ARMCX5, ZBTB1, PCDHA11, PCDHA7, DNAJC5, MED1, SHC4, CAND1, ENSG00000273259, TRUB2, GPRC5A, ATP2B1, ROCK2, GFM2, FHL1, USP46, RC3H2, ARRDC3, PTAR1,
NSD3, DNAJC13, ZSWIM6, TECPR2, ATRN, R3HDM1, SMC2, MAP9, SRPK2, AHCTF1, LYST, SBF2, NUP205, NEMP1, IL15RA, PARP2, SNRNP48, TMEM127, PGAP4, DMXL1, BTF3L4, SORBS2, ANKHD1, ACAT1, TRAPPC9,
TXN, BCL2L2, SLC6A6, NEB, CCDC171, EML1, ECT2, PRRC2C, PNMA1, DNAJC10, SLC40A1, KDM5D, TTF2, SHC3, SUZ12, DYNC1LI1, ATXN2, CPEB4, ROBO2, RANBP2, MEF2D, CDK19, ITPR3, NUP43, CAPZA1,
RYBP, POLR1F, PLAA, DEGS1, CCDC6, MACROH2A1, ENSG00000262526, SETBP1, TRPC1, PRPF40A, PCM1, TAF4B, HSPA4L, COMMD3-BMI1, XRCC4, DOLPP1, INSIG1, NCAPG2, NOLC1, INTS14, PLEKHM3, TTBK2, MPHOSPH8, NSMAF, CNTFR,
ATF1, ZNF398, SURF4, UBA1, USP31, VAT1, SMPDL3A, YKT6, NECAB1, TENT5C, ETS2, GRM7, GTF2E1, ABHD5, LIMS1, ADCY5, PCDHA1, WDR55, DYRK2, FNDC3B, HSDL1, SKIL, ZC3HC1, CTNND2, MBOAT2,
DMD, CHTF8, CLCN4, NEURL1B, QKI, FOXJ3, MAP3K1, TMEM161B, FOXM1, AMBRA1, CEP350, CASP7, CSNK2A1, DNAJA1, COA4, IARS1, ELP1, FAM193A, COL6A2, YTHDF2, PCDHAC1, ANP32E, TMTC3, PCDH20, FEM1B,
POGLUT3, FAT4, MARS1, NRCAM, BLTP3B, NCKAP1, EXOC6, USP1, GLCE, TMEM263, ARL1, MED23, ADARB1, FOXG1, MED14, TACSTD2, ENSG00000284946, VCP, SLC44A5, ORC6, ATP8A2, RPS6KB1, SOX11, PCDHA12, AKAP9,
STARD4, PTPN13, PPWD1, TP63, IKZF3, MAGI2, INTS6, CNKSR2, KDM3B, SLC19A2, NAPEPLD, CSRP1, SHTN1, GRM3, ANKRD17, MBD5, LOC128706665, ATF6, LAMA1, PCDHA3, DIXDC1, MINDY2, DYNC2H1, FBXO38, SNF8,
ESR1, ULK2, SERTAD4, HOXA13, PAPOLG, TRMT1L, PRKCB, ABCD3, TM4SF1, NBEAL1, SMARCA1, CTPS1, SHANK2, IPO5, HSPB6, RNF146, FAM168A, XBP1, MATR3, GBF1, ZFP36, EPB41L5, MNAT1, ZBTB18, DHX36,
TGFBR1, DESI2, ZNF655, RRP15, ACO1, ZC3H7A, SRSF4, CYTH1, CNRIP1, SLC2A13, CRKL, CAPZB, PTBP2, CD55, MPDU1, NAA25, PARD6A, RABGGTA, MBIP, RNF157, BTBD8, UBE2G2, ATP5MF-PTCD1, DOK4, FBXO9,
DHX15, CXCR4, F11R, RPS2, TNKS, ATXN1, PSIP1, SOCS3, SINHCAF, TMEM167A, FAM120A, CUL4A, DDX24, PYROXD1, RFX3, DRAP1, PBK, EFR3A, C11orf87, DNAAF9, HCN1, YME1L1, CCNY, TPST2, PPP2R5D,
CREBBP, SLC25A25, SPIN1, PCDHAC2, ZFTA, HIPK3, CDCA2, RNF144B, CDAN1, ACKR3, DEDD, NCEH1, ANKRD27, SP3, RALGPS2, LRRC4, CASR, LBR, ARPP21, PITPNA, CLVS2, DIP2B, GPR107, USP47, JADE3,
LUC7L, ARMH3, PLK4, TRAF6, KLHL42, CACNA1A, ENSG00000288683, SMCHD1, PLXNA4, SUPT16H, TSPYL5, GRIA2, PCSK1, TRPS1, WDR26, CORO1C, C3orf70, CREBRF, SLC5A3, CAMK1D, RNF130, DNAJA2, NLK, CRIPT, ABL1,
KSR2, ENSG00000241489, RASSF3, RPAP3, PPP2R3C, CENPN, PAIP2, CACNG8, TUBGCP6, GNPAT, SIX1, PLEKHA3, MAPRE1, PTX3, SLF2, ZFC3H1, KRT7, SNX27, SDK2, PCDHA8, ANKRD11, KLHL15, MBNL1, SCYL1, SMAD5,
VPS50, CUL2, BRD10, CPNE1, SENP6, UNC80, PDPK1, CCDC28A, ENSG00000260537, PSMA7, GMPR2, TRAPPC11, MYBL1, IPO7, WDR44, SERTAD3, UIMC1, NABP1, DOCK11, FAT3, TTC9, ATL2, AGPS, DHX57, KLF8,
APPBP2, RPS16, TMEM33, HECTD1, ORMDL1, SUPT20H, LMO4, FOSL2, STXBP6, PPP3CC, TCF12, SGPP1, INTS4, PNPO, HPS3, INTS7, IGF1R, ID3, MGAT2, RGS2, BNIP2, RAB22A, ECHDC1, TGFBRAP1, TTC21B,
PGRMC2, STK36, MMUT, ARFGEF3, KIFBP, SUCO, PDIK1L, PSMA1, ZNF644, B3GALNT2, KLF11, MYO1B, AMD1, HIVEP2, ATP8A1, OSBPL9, ZNF362, NEUROG2, MYOM1, INO80D, MAP3K8, RBM39, PIGW, THUMPD2, STK26,
CD47, PCMT1, TUBA8, TMEM97, INTU, PRKCD, ZKSCAN3, MID1, RALGAPB, CSK, SRSF8, ARPC5L, PDE1C, ANKRD12, ZNF180, SMIM14, ETS1, PPP2R3A, TSG101, ZNF638, EPRS1, YLPM1, BRAF, MAN2A1, ARHGAP5,
NUDT4, CD164, DDX46, AFF4, KCTD5, GATA3, TMEM208, MOCS3, RANBP1, API5, NDFIP1, RBM27-POU4F3, PHC3, TBK1, STRN, KMT5B, MTF2, CDK17, MEX3A, FAR1, SRFBP1, RGPD4, RABGAP1, PODXL, CDC25B,
LRATD2, SEMA6D, ETV5, DDX21, PFDN5, SHC1, SMAD1, P3H3, BICC1, NETO2, CFAP97, REPS2, CSMD2, EXOC8, ZBTB11, STRN3, ODF2, XIAP, TENM2, PRDM8, ZNF326, CBLL1, GLCCI1, IBTK, STX7,
TMED4, PCGF5, TMCC1, PIAS2, IQSEC2, NTM, ATRX, ADGRL2, GABARAP, CHM, HNRNPR, ARHGAP35, EFNB2, UBXN7, ZNF592, SMARCAL1, AKIRIN1, ZDHHC17, PWP1, TBC1D15, COIL, ZBTB33, KIF11, TAB3, ADGRA3,
EPS15, TAF1B, DLC1, ANAPC2, COTL1, MYO18A, HEATR6, NCOA6, DNAJC1, RBFOX1, PDE7B, RRBP1, MTMR8, TGFB2, TMEM128, VAC14, VWA7, TAF9B, DYM, ASAP2, TMEM178B, IFT56, KRT18, POLR2M, ZW10,
NCOA2, ZFAND6, GOLM2, FAM149B1, UBR5, GIT2, RTF1, TLK1, CASK, CSNK1G1, PTPRF, IPO8, UTP25, SYNJ1, LUZP1, ADIPOR2, ZNF770, ATF2, EIF2AK4, ENSG00000256500, CMSS1, CLASP2, AP2B1, SEC24B, ALAS1,
LRRC7, DCC, MPZL1, BRWD3, SLC25A40, SMAD9, DDX1, MCM4, CREBL2, PMP22, PLEKHA5, PCLO, KAT2A, NRF1, FAM199X, KIAA0232, TMX1, SCAI, BMPR2, VPS13A, E2F3, REPS1, SSBP3, APEX1, CUL3,
SENP7, SNX13, SACK1H, NAA50, PERP, PPP2CB, STXBP5, NOS1, GPBP1L1, LUC7L3, SH3BP5L, PDE1A, FMC1-LUC7L2, DGKB, PTEN, PHTF2, PRKCE, SOCS1, GNB1, DDX19B, SYNCRIP, CELSR2, SMARCAD1, GALNT7, ELP2,
FAM135A, CCN2, LRRTM2, DENND4A, NBAS, LPP, MYO5A, MTDH, LOXL2, VCPIP1, PRKAB2, SERPINA3, SPOCK1, PLXDC2, ENPP2, KLF7, CUX2, TMED2, RMP64, NIPA2, CCNB2, TRPM7, LZTS2, ADGRL3, MOB1A,
BCOR, NELL2, BICRAL, RBSN, INPP5K, PGM2L1, LRP1, MDGA2, SMARCC2, TRIM2, LRCH1, GLS, WDR7, KBTBD3, TMED5, GABRB1, MAP1B, RABEP1, ATP11B, SYTL2, E2F8, MSH6, ZNF532, RPRD2, PRC1,
ZNF496, MED28, BIRC2, FBXW11, FCHO2, DR1, SLC22A17, DSCAML1, BPTF, TNFAIP1, SRGAP1, GPM6A, PPP1R12A, ZNF207, CAB39, NPM3, ANXA11, B3GNT2, ATF7IP, ATP11C, IKZF4, AIMP1, ABRAXAS2, JARID2, UGP2,
PIK3C2B, ESD, MSH2, OSBPL2, OST4, PIK3R1, SLC7A2, GABRG2, DDX6, ADPGK, CKAP2, FN1, OGA, ASAH1, PDE12, FAM193B, CASP3, USP24, CDS2, CADM2, GNAQ, CDC23, SPRED1, HADHB, ST18,
PRDX1, POLR1A, ALMS1, PKN2, MTUS1, KLHL24, KITLG, PCDHA10, HECTD2, TARS1, RAB3C, PCDHA6, ZMIZ2, CACNA2D3, PARP14, SPOCK3, TBR1, NUAK1, GTPBP4, LRRC59, DNAJC6, DERPC, PANK2, EDEM3, CBL,
CAMSAP1, R3HCC1L, PCDHA13, CSGALNACT2, WASHC2C, C14orf119, REEP3, DENND11, KLF12, RBM33, PCDHA2, PRLR, SLC25A32, TSC22D2, SRP72, USP53, RICTOR, ORC2, DLG1, CEP95, MYH10, MMS19, ZBTB34, ONECUT2, INSYN2B,
DDX19A, DEPDC7, UBE2Q1, PPP6R3, NAV1, SET, PRPF38B, SMC3, REL, LRP10, ASH1L, OXSR1, AP4E1, RNF20, NEUROD6, ATP1A2, TRA2B, MYCBP2, VPS13C, PLS3, SYT11, XPOT, DIS3L, MARCKS, PREP,
NID2, HNRNPM, SMARCA2, TFG, KCNB2, CCAR2, BTAF1, STMN2, HSPA4, ENSG00000288637, DYRK1A, COMMD7, CYLD, CCNJ, SLC30A7, MRPL42, PTPN21, SLC45A3, BCL2, BAZ1A, RAB3B, PCDHA9, PNPLA3, MTMR6, PUM2,
SLC26A2, DTX3, STAT3, SNRNP200, GRSF1, PFN2, SPPL3, RASA1, ACP1, DGKI, CEP170, RYR2, ENSG00000266086, HNRNPH2, TRAM1, TRHDE, IDS, RIOX1, HSPA9, GAPVD1, WDR47, RREB1, NOTCH2, KIF4A, PITRM1,
DEK, WAC, ENSG00000290318, JADE2, HYCC2, EWSR1, EPB41L1, SENP2, PHF21A, LRMDA, EXOC2, ENSG00000255872, KIF1B, KTN1, ACTR1B, PPP2R5C, PCDHGA9, ACVR2B, DEPDC1, SORL1, CHD4, TLCD5, PAIP1, SLC4A8, SPRYD3,
DCX, RAP1B, PCNX1, SETD5, KCNC2, TNKS2, ABCG2, RBM28, MUL1, UBE2R2, VEZF1, DOCK4, TTPAL, PAPOLA, POMK, BTBD3, SYNM, NIPSNAP1, RSAD1, GPR158, TENM1, SRP54, WASF1, RRP7A, PIK3R3,
TRIM23, FAM13B, RBM5, FAM171B, BACE1, BAZ2B, FRY, APLP2, TRIM37, CPEB2, SEPTIN6, HECW2, SMURF2, MAT2A, TRIM68, PPP3CA, SOX2, PDCD6IP, SMAD4, EXOC1, MACF1, LUC7L2, DYNC1I1, NUP98, LRPPRC,
TRIM62, FBXO33, GTF2H1, NKTR, ZHX3, CYFIP2, GABRA1, ANO6, STAM, CNN3, ULK1, RFX7, ENSG00000256206, TM9SF3, POLE2, RSC1A1, ME1, NCOR1, CSRNP3, SLC25A4, MTCL2, GCC2, RASGEF1B, MAPT, KBTBD8,
CCAR1, TTC33, SNAI2, SLTM, KLHL13, KLF9, FUT4, DLG3, PGRMC1, ARHGAP23, UBR7, SENP3-EIF4A1, MORC2, PIM3, HTR1B, KIF21A, AP3M1, AKAP11, GCAT, ARID2, GATAD2B, SPCS3, FRYL, MIER3, ANKIB1,
FUCA2, MTCL3, ZFHX2, NDUFAB1, PTPRZ1, BDP1, STUB1, SEC62, SLC7A6, SEC63, TMOD3, PRP4K, TARBP2, ENOX2, ENSG00000285382, SETDB2, MRPS30, LMBR1, ARHGAP17, RPE, ABHD12, DSEL, GLUL, NCOA3, SUSD1,
WAPL, KMT2C

Targets supported by HITS-CLIP, PAR-CLIP (264):
AATF, ABCC3, ABL2, ACACA, ACIN1, ACTN1, ADD1, AGO2, AKAP13, AMOTL1, ANKHD1-EIF4EBP3, ARF4, ARHGAP12, ARHGAP32, ARID1A, ARID4B, ATN1, ATP1A1, ATP2A2, ATXN1L, AURKA, AVL9, BCLAF1, BIRC3, BIRC6,
BLTP1, BTBD7, C6orf62, CALM1, CAMSAP2, CANX, CBX5, CCDC25, CCDC86, CCNI, CCNT1, CDK12, CDK6, CHD1, CHD9, CHUK, CIT, CKAP5, CLIP1, CLTB, CNIH4, CNTNAP1, COPA, COPS2, CPD,
CSTF1, CTDSPL2, CTNNA1, CUL1, DCAF7, DDI2, DDX17, DDX39A, DDX3X, DLG5, DNAJB14, DNTTIP2, DST, DYNC1H1, EFNA3, EHBP1, EIF2B4, EIF3H, EIF4G2, ELF1, ELOVL5, EP400, EPB41L2, ETNK1, EXT1,
EXT2, FAM222B, FAT1, FBRS, FKBP4, FLNB, FRS2, FSTL1, G3BP1, GCN1, GMPS, GNAI3, GNAO1, GOLGB1, GPATCH8, GTF3C4, HACD2, HDLBP, HIF1A, HIVEP1, HMGXB4, HNRNPA1, HNRNPA2B1, HP1BP3, HSP90AA1,
HSPA8, HUWE1, HYOU1, IDI1, IFIT2, INO80, ITPR1, ITPRID2, JUN, KAT6A, KCTD20, KDM2B, KDM6A, KIAA1217, KIF13A, KIF5B, KLC1, KMT2A, KMT2D, KNTC1, KPNA3, KPNB1, LARP4, LATS2, LIMA1,
LMNA, LPGAT1, MAGOH, MAP1S, MDN1, MED13, MED13L, MGA, MIDEAS, MKNK2, MLLT10, MLLT6, MOGS, MTF1, NAMPT, NF1, NFAT5, NHSL3, NIPBL, NPAT, NPLOC4, NR2C2, NRP1, NSD1, NUMA1,
NUP210, OGDH, OGT, PABPC4, PACSIN2, PCBP1, PDIA4, PHC2, PHF8, PLAGL2, PLXNA1, POU2F1, PPFIA1, PPIG, PPP1CC, PPP1R8, PRKDC, PSD3, PSMD14, PTBP1, PURA, PXN, QSER1, QSOX1, R3HDM2,
RAB5B, RAD54L2, RAN, RASSF8, RBBP6, RBFOX2, RBM17, RBM26, RELCH, REV3L, RHOA, RLIM, RNF11, RNF4, RNMT, SARAF, SAT1, SBNO1, SDE2, SDHB, SEC16A, SEC24A, SEC24C, SEC61A1, SESN3,
SH3BP4, SIX4, SLC39A6, SMAD2, SMG1, SMG7, SNAPC4, SOCS5, SON, SOX5, SPEN, SPTAN1, SPTBN1, SRRM2, SRSF11, STAM2, SUSD6, SYNRG, TAF15, TANC2, TBC1D22B, TEAD1, TET2, TIMM17A, TIPARP,
TMBIM1, TMEM41B, TNRC6B, TRIM25, TRIM3, TRIM33, TRIP12, TSC22D1, TSR1, TTC28, UBA2, UBE2Z, UBE4B, UBN1, USP10, USP25, USP34, USP7, USP9X, VKORC1L1, VLDLR, VPS13D, VPS72, WNK1, WNK2,
XPO1, YOD1, ZBTB5, ZCCHC14, ZEB2, ZFAND5, ZFHX3, ZFHX4, ZMIZ1, ZNF281, ZNF462, ZNF646, ZNF687, ZZEF1

Targets supported by HITS-CLIP, PAR-CLIP, qCLASH (25):
- AK4 (adenylate kinase 4)
- ARFIP2 (ARF interacting protein 2)
- CENPB (centromere protein B)
- CLTC (clathrin heavy chain)
- DNM2 (dynamin 2)
- EIF4A1 (eukaryotic translation initiation factor 4A1)
- GAN (gigaxonin)
- ILRUN (inflammation and lipid regulator with UBA-like and NBR1-like domains)
- KPNA4 (karyopherin subunit alpha 4)
- KPNA6 (karyopherin subunit alpha 6)
- LSM14A (LSM14A mRNA processing body assembly factor)
- MT-CO1 (mitochondrially encoded cytochrome c oxidase I)
- MT-CO3 (mitochondrially encoded cytochrome c oxidase III)
- NUCKS1 (nuclear casein kinase and cyclin dependent kinase substrate 1)
- NUP153 (nucleoporin 153)
- PLEC (plectin)
- PRPF8 (pre-mRNA processing factor 8)
- RBM27 (RNA binding motif protein 27)
- SCD (stearoyl-CoA desaturase)
- SLC4A7 (solute carrier family 4 member 7)
- SNU13 (small nuclear ribonucleoprotein 13)
- TET3 (tet methylcytosine dioxygenase 3)
- TNFRSF10B (TNF receptor superfamily member 10b)
- TNPO1 (transportin 1)
- UGCG (UDP-glucose ceramide glucosyltransferase)

Targets supported by HITS-CLIP, qCLASH (43):
SUGT1, THOC2, RAB11FIP2, FCHSD2, PTPRG, RPA1, UBE2V2, THBS1, AHCYL1, RAB2A, TJP1, PRMT3, FNBP1L, PYGO1, SETD2, ARL4C, AGO3, COG3, NUFIP2, RANBP9, HMGA2, PTBP3, DIP2C, MYO1C, TERF1,
RPL14, KIN, PURB, RBM38, SLC35F5, TAF5, VAPB, ACTR2, ACTR3, PGAM1, RBBP4, PRKCA, USP32, AKAP10, SMU1, UHMK1, PM20D2, FAM171A2

Targets supported by Luciferase Reporter Assay, Western Blot (1):
NTRK3

Targets supported by PAR-CLIP (786):
PPP4R3A, FHOD3, KHNYN, KLF16, PIEZO1, INHBA, SQSTM1, MRPL17, LCORL, AGRN, SLC25A39, ST13, RBM10, NBL1, LOC128125816, TNIP1, TTLL4, TES, RNF19A, EIF2S1, LOC128125822, PFDN2, ATMIN, ITPRIPL1, IP6K1,
GTF3C2, EXPH5, NFKB1, ENSG00000251357, BCKDK, PDHA1, GOSR1, LAP3, URGCP, UBAP2L, NSD2, TSSC4, SERINC3, NDUFB4, CLPB, KIAA1671, MAST4, SRPRA, FOXO1, SCAF8, SLC25A33, CAST, CAPZA2, HELZ, PRSS23,
ZER1, GLYR1, ELK3, DYNLL2, NMT1, SCAP, RTN4, ALKBH5, IFT140, ZBTB4, MRRF, LMX1B, ACLY, TBC1D4, USP22, U2AF2, RGP1, SMARCE1, LRRC8C, GPR137, HMG20A, ADNP2, RABGEF1, SNRPB, SLC7A1,
RPL35, MAP3K9, WRAP73, PER2, TMPO, EDC4, HGS, RPS11, CD9, CEPT1, GNPDA1, CAVIN1, RALBP1, OAS2, RERE, CDIP1, PINK1, CACUL1, SF3A2, SMG8, PIP4P1, CHST3, IDH2, GDF11, SCAF11,
C6orf89, CALM3, MIDN, TEDC2, RNF122, CD81, PPRC1, CIC, SART1, CAPG, MT-ND1, DVL3, SCAMP2, ZNF768, BRD3, KBTBD2, GPI, MCM3AP, SF3B2, TMEM18, SFMBT2, CDR2, PRSS12, TRAF4, ZNF24,
PHF12, MUC1, LAMP2, FLNA, SPINDOC, AP1B1, FAH, TGOLN2, BAZ2A, AP1G1, AHNAK, HNRNPF, MAEA, SLC4A2, CPA4, GRHL2, MAGED1, NFE2L2, HIPK2, MED25, SCARB1, TRIO, SPAG1, SLK, MEF2B,
TCTN3, TSR2, BBC3, SMIM7, SRC, IGFBP3, FAM171A1, SHANK3, IPMK, ZC3H7B, CALR, AGAP1, L3MBTL2, THRAP3, INSR, RAVER1, TRIB1, HECA, MKRN3, EML2, MAP2K1, ALKBH4, NAPRT, CEP120, MICAL3,
BRF1, ZFP91, MYOF, KLHDC10, TAB1, MAFG, PIGS, TRIM32, STK25, COL12A1, KIRREL1, DUSP1, TSPAN13, GANAB, ZFP36L2, WNT7B, CASP4, POGK, PKM, MAN1A1, LCOR, RAB35, GALT, CERS2, WARS1,
DDR1, USP5, MBTD1, FUNDC2, TXNL4B, PRKACB, CLUH, SIPA1L1, FKBP1C, POLD2, OSER1, AMMECR1, ZNF830, C6orf120, ATG2A, MAPK6, PITPNM3, MECP2, SLC39A1, MRPS21, SH2B1, SLC16A1, DAXX, SNAPC2, SNTB2,
PTTG1IP, COL18A1, SUPT6H, SMG9, PAN3, THAP1, KDM2A, TBC1D16, ALDH1B1, MRPL18, MPZL3, B4GALT5, ST3GAL2, ZNF384, CUX1, ITGA2, SIN3A, TNIK, SLC7A5, TRRAP, SERINC1, TATDN2, OTUD5, DAG1, TEKT4,
MRPL20, DDX27, CDH1, NUP214, PNP, PITPNM2, SNUPN, PIM1, PSMD3, GATAD2A, NSMF, DDX54, EIF3A, SREK1, MCL1, HDGFL2, SNAI1, CRNKL1, SLC25A44, UBA6, FCER2, WRNIP1, H4C5, ATP5F1B, LARP4B,
ADCY7, HNRNPA1L2, IER5, CDC37L1, KANSL2, MAZ, TOR1AIP2, FXR1, SEL1L3, ARCN1, CRACD, CTSH, RPS6KC1, CEP97, RIF1, HMG20B, SIGMAR1, YJU2B, CRK, WFS1, DNMBP, TAF9, PPP1R15B, DAZAP2, SLAMF6,
C18orf32, KLHL18, PIWIL1, STK35, KIF3A, EHMT1, LITAF, TNFAIP3, ZSWIM8, PSMC2, ECE1, ATP6V1A, PROCR, GART, EFNA1, PTPN14, RPS19, LDB1, USP42, DCAF10, E2F2, PEDS1-UBE2V1, PITHD1, RTRAF, RRP12,
DYNC2I2, CRTC2, EHMT2, KDF1, NT5DC2, RC3H1, SEC23A, WBP11, SRCAP, CHD3, CKS2, ACADVL, TLN1, FUBP3, CCNB1, JUP, HCFC1, TACC3, PRKCI, VMA21, PAN2, ARHGDIA, AKT1S1, CCDC18, TESK1,
PDAP1, DSP, RHOC, METTL16, DSC2, AP3D1, ARL5A, PKMYT1, MYBL2, DVL2, HBS1L, CYTH2, SKI, MORF4L2, SLC22A5, IFNLR1, EIF3E, CYREN, RBMS2, OSBPL3, ELMO2, MYO1E, POLDIP3, PFN1, MAP2K7,
AFF1, FGFR1, NCAPD2, POLR2A, VSIR, FNIP1, CCDC180, TPM2, RBPMS, MAML1, PLXND1, PLAU, HIRA, AGGF1, ICE1, AJM1, FIP1L1, ARL14EP, CYP26B1, CECR2, BNC2, FXYD5, APH1A, DPH5, STAG3,
CAV1, TCF20, TOP2A, ZBTB39, LAMTOR1, CHRND, SZRD1, ACTN4, NOP56, PWWP2A, PROSER2, DKK1, LAMA3, EPHB4, YTHDF3, CTNNB1, TOP1, PRRC2B, TNK2, SLAIN1, CRELD1, MTRR, RGMB, ESYT1, DDX18,
LDLR, TTC17, SLC12A7, UNK, FJX1, STXBP4, ERCC6, DNAJB4, H3-3B, TPM3, RIMKLA, FKBP5, VCL, FHIP1B, ENC1, ZFX, FH, ZNF845, BLTP2, SNX19, SPIRE1, SZT2, HSP90AB1, AAMP, IGF2BP2,
TLE5, CDC42, INTS1, CSNK2A2, SRRM1, SCNN1A, AARS2, MAP3K6, RAB7A, SNRPF, CMPK1, TEAD4, FLNC, SACS, WRAP53, SPRING1, PIP4K2A, TOX2, RPL19, BCL9L, AGO1, TMED9, PCSK9, CTNNBL1, NBEAL2,
MACROD1, ZKSCAN1, HOXA5, ASPH, MIER2, COX6B1, FBXL18, MCM2, ACTR1A, PUM1, ALDH1A3, AGFG1, FOXP4, BCAS3, PCBP2, PLEKHA7, WWTR1, CLK3, MCM7, KAT7, ALPI, GEMIN4, ZNF586, NAA15, MOSPD1,
RDX, SLC25A6, ABCC5, TUSC2, ZNF35, HSP90B1, KIF2C, ZNF516, SOX9, REST, BMF, NDST1, LTK, ERBB3, LNX2, DCK, VHL, AUP1, NIN, CCT3, TRAP1, FOXJ2, UNC13D, LDOC1, SLC38A12,
CRAMP1, PTPRS, SARS1, BBS9, OCRL, SRSF2, PLD3, SOD1, WDTC1, TMEM123, MAFF, EHD4, ERP29, SLC35E4, POFUT4, UBR4, DUSP6, TMEM248, KLHL9, LDHA, NEDD4L, SNRNP40, RALGAPA1, IMPA1, ALDH2,
PRRC1, TAB2, AVPI1, EIF4G1, OCIAD1, NR4A2, PRPF38A, KANSL1, WDR46, SYNGR2, ZBTB35, PUS7L, MAPKAPK3, SSR1, WDR59, BTG2, GSK3A, FAM217B, ZNFX1, PHF6, SMIM13, DHX38, SAP30L, SRF, APEH,
MTCH2, CHAF1A, ACTG2, GPSM1, RBM19, SGMS2, MAK16, GNL3, JAGN1, SFPQ, CDK16, WNT5B, TRIAP1, TTC3, MON1B, UQCRC2, RAC1, TAF7, FNBP1, ARL8A, DHX16, DSTYK, PDE9A, LINGO1, SBK1,
SKP2, ZFP36L1, GSE1, FRMD8, ANXA7, IFFO2, LRP3, TMUB1, PHF2, TBC1D14, KRT39, POC5, SLCO4A1, DDIT3, ZNF778, PRRC2A, PLEKHM2, TOMM40, RRAGA, COPRS, SRGAP2, STEAP3, GAPDH, C2CD2, AP2M1,
PIK3C2A, IQGAP1, EXTL3, ZC3H13, PCNP, MTM1, ARGLU1, SLAMF1, TLE3, BLTP3A, NME1-NME2, PLEKHA1, NOPCHAP1, DIAPH1, MFRP, CHRM3, PLEKHG2, TGIF1, MED20, ANAPC15, GTF2E2, TIPE1, TIPIN, ATG9A, ADISSP,
ANXA2, GTPBP2, TNRC6A, TOX4, MRPS2, CHD2, KDM5B, PRKAR1A, ATP1B1, NLGN2, CYB5R3, ARMC5, TRIM41, DCBLD2, PCGF3, DSE, HERC2, DBNDD2, DUSP14, GALNT2, TNRC6C, HIPK1, RFWD3, SIK3, RAP1GAP2,
UBE2K, H3C12, DNAL1, AAR2, LASP1, FAM133B, ADGRL1, RANGAP1, PRDX5, LAMB3, MRPS23, TFRC, C2CD2L, MYDGF, AMMECR1L, INAFM2, REEP4, ZNF445, RBM14, HNRNPA0, RCBTB1, SEMA4C, DTX2, KIF2A, BHLHE40,
HEYL, PDE3A, DHX8, USP19, UHRF2, WDFY1, TP53BP2, POLE3, TTI1, DUSP7, MEN1, POLR3E, ITGB1, NUDT3, UBB, CELF2, PRSS3, SLC20A2, SHKBP1, MFAP1, XRCC6, KDM5C, DVL1, EMC1, CBX3,
CMIP, SLC75A1, NELFB, FBXW5, TUBB, ELMOD3, INPPL1, ARF5, MYH9, ST3GAL1, NUCB1, CUTC, NF2, CSNK2B, RPS21, FASN, AHSA1, ARHGAP29, NUP188, PSEN1, ARL4A, RPS24, COX14, ELL, GLB1L2,
KRT8, SHMT2, LY6G5B, DUSP12, PTCD3, GPR149, MARCHF2, PHLDA1, C12orf76, TM9SF2, DOT1L, MIS18A, LIMD1, RPN1, KAT6B, SSRP1, MFN2, RIOX2, DDIAS, STK11, GORASP1, NRXN3, AKAP12, VPS26B, G6PD,
RAB10, DENND4B, HSPG2, NKAP, ZBTB20, ZFR, GRAMD1B, VPS52, L3MBTL4, RAP2B, TOM1L1

Targets supported by PAR-CLIP, qCLASH (23):
- ASXL2 (ASXL transcriptional regulator 2)
- DFFA (DNA fragmentation factor subunit alpha)
- DUSP5 (dual specificity phosphatase 5)
- EEF2 (eukaryotic translation elongation factor 2)
- FMR1 (fragile X messenger ribonucleoprotein 1)
- GTF3C5 (general transcription factor IIIC subunit 5)
- IRS1 (insulin receptor substrate 1)
- KDM5A (lysine demethylase 5A)
- MARCHF5 (membrane associated ring-CH-type finger 5)
- MARK2 (microtubule affinity regulating kinase 2)
- MT-ND5 (mitochondrially encoded NADH dehydrogenase 5)
- NHLRC2 (NHL repeat containing 2)
- PABPC1 (poly(A) binding protein cytoplasmic 1)
- POLE (DNA polymerase epsilon, catalytic subunit)
- PPP2CA (protein phosphatase 2 catalytic subunit alpha)
- PRKAR2A (protein kinase cAMP-dependent type II regulatory subunit alpha)
- PSMD6 (proteasome 26S subunit, non-ATPase 6)
- RDH11 (retinol dehydrogenase 11)
- RPUSD4 (RNA pseudouridine synthase D4)
- SF3B3 (splicing factor 3b subunit 3)
- SSH1 (slingshot protein phosphatase 1)
- YWHAG (tyrosine 3-monooxygenase/tryptophan 5-monooxygenase activation protein gamma)
- ZBED6 (zinc finger BED-type containing 6)

Targets supported by qCLASH (106):
- RPL11 (ribosomal protein L11)
- IL31RA (interleukin 31 receptor A)
- SLC25A3 (solute carrier family 25 member 3)
- NPC2 (NPC intracellular cholesterol transporter 2)
- MT-ATP6 (mitochondrially encoded ATP synthase 6)
- UBE3C (ubiquitin protein ligase E3C)
- EIF2S3 (eukaryotic translation initiation factor 2 subunit gamma)
- DYNC1LI2 (dynein cytoplasmic 1 light intermediate chain 2)
- UBASH3B (ubiquitin associated and SH3 domain containing B)
- IREB2 (iron responsive element binding protein 2)
- TSPYL1 (TSPY like 1)
- NFKB2 (nuclear factor kappa B subunit 2)
- PNRC1 (proline rich nuclear receptor coactivator 1)
- MT-ND4L (mitochondrially encoded NADH 4L dehydrogenase)
- RAB3GAP1 (RAB3 GTPase activating protein catalytic subunit 1)
- MT-ND2 (mitochondrially encoded NADH dehydrogenase 2)
- ALCAM (activated leukocyte cell adhesion molecule)
- GOLT1B (golgi transport 1B)
- CCSAP (centriole, cilia and spindle associated protein)
- MT-ND4 (mitochondrially encoded NADH dehydrogenase 4)
- NIPSNAP3A (nipsnap homolog 3A)
- BRIP1 (BRCA1 interacting DNA helicase 1)
- STRIP2 (striatin interacting protein 2)
- ECHS1 (enoyl-CoA hydratase, short chain 1)
- FZD6 (frizzled class receptor 6)
- AAK1 (AP2 associated kinase 1)
- ZNF212 (zinc finger protein 212)
- RHOBTB3 (Rho related BTB domain containing 3)
- HIC1 (HIC ZBTB transcriptional repressor 1)
- NFX1 (nuclear transcription factor, X-box binding 1)
- EEA1 (early endosome antigen 1)
- PDS5A (PDS5 cohesin associated factor A)
- NSA2 (NSA2 ribosome biogenesis factor)
- ANKRD33B (ankyrin repeat domain 33B)
- H2BC8 (H2B clustered histone 8)
- LRRK1 (leucine rich repeat kinase 1)
- RPLP1 (ribosomal protein lateral stalk subunit P1)
- POLR2E (RNA polymerase II, I and III subunit E)
- DDX56 (DEAD-box helicase 56)
- WDR90 (WD repeat domain 90)
- PRDX4 (peroxiredoxin 4)
- RPL18A (ribosomal protein L18a)
- VAV3 (vav guanine nucleotide exchange factor 3)
- ARL6IP6 (ARF like GTPase 6 interacting protein 6)
- RPL37 (ribosomal protein L37)
- NOP10 (NOP10 ribonucleoprotein)
- SEPTIN10 (septin 10)
- TBC1D2 (TBC1 domain family member 2)
- COPS6 (COP9 signalosome subunit 6)
- CDKN2AIP (CDKN2A interacting protein)
- RNF25 (ring finger protein 25)
- RBMS1 (RNA binding motif single stranded interacting protein 1)
- NAPG (NSF attachment protein gamma)
- BAG4 (BAG cochaperone 4)
- ZXDC (ZXD family zinc finger C)
- YWHAQ (tyrosine 3-monooxygenase/tryptophan 5-monooxygenase activation protein theta)
- ZCCHC10 (zinc finger CCHC-type containing 10)
- SDAD1 (SDA1 domain containing 1)
- ESYT2 (extended synaptotagmin 2)
- CCNYL1 (cyclin Y like 1)
- PHIP (PHIP subunit of CUL4-Ring ligase complex)
- MTCL1 (microtubule crosslinking factor 1)
- RNF8 (ring finger protein 8)
- PLCG2 (phospholipase C gamma 2)
- EIF2AK1 (eukaryotic translation initiation factor 2 alpha kinase 1)
- DDA1 (DET1 and DDB1 associated 1)
- MMADHC (metabolism of cobalamin associated D)
- EFHD2 (EF-hand domain family member D2)
- ABHD4 (abhydrolase domain containing 4, N-acyl phospholipase B)
- RPL13A (ribosomal protein L13a)
- ARPC2 (actin related protein 2/3 complex subunit 2)
- FTL (ferritin light chain)
- IDE (insulin degrading enzyme)
- ARPC4 (actin related protein 2/3 complex subunit 4)
- STT3B (STT3 oligosaccharyltransferase complex catalytic subunit B)
- SMAD3 (SMAD family member 3)
- EPAS1 (endothelial PAS domain protein 1)
- RNF213 (ring finger protein 213)
- CLDN1 (claudin 1)
- MT-ATP8 (mitochondrially encoded ATP synthase 8)
- TOPORS (TOP1 binding arginine/serine rich protein, E3 ubiquitin ligase)
- GFRA1 (GDNF family receptor alpha 1)
- PKD2 (polycystin 2, transient receptor potential cation channel)
- NCAPG (non-SMC condensin I complex subunit G)
- ZNF654 (zinc finger protein 654)
- RAD51AP2 (RAD51 associated protein 2)
- STIP1 (stress induced phosphoprotein 1)
- TIMM10B (translocase of inner mitochondrial membrane 10B)
- KLHDC4 (kelch domain containing 4)
- EZR (ezrin)
- SLBP (stem-loop histone mRNA binding protein)
- CIB1 (calcium and integrin binding 1)
- SP1 (Sp1 transcription factor)
- SLC38A2 (solute carrier family 38 member 2)
- PSMD8 (proteasome 26S subunit, non-ATPase 8)
- PRKCSH (PRKCSH beta subunit of glucosidase II)
- CDK5RAP2 (CDK5 regulatory subunit associated protein 2)
- AKR1B1 (aldo-keto reductase family 1 member B)
- ARHGAP21 (Rho GTPase activating protein 21)
- BRCA1 (BRCA1 DNA repair associated)
- HMGB2 (high mobility group box 2)
- TMEM242 (transmembrane protein 242)
- LRIG2 (leucine rich repeats and immunoglobulin like domains 2)
- IPO9 (importin 9)
- ATP5PO (ATP synthase peripheral stalk subunit OSCP)
- SELENOS (selenoprotein S)

microRNA: hsa-miR-151a-3p
